# HOXD13 human tf ARCHS4 coexpression

Organism: Homo sapiens
Source: Enrichr library ARCHS4 TFs Coexp
Set type: genes whose expression correlates most with the named gene across public RNA-seq samples
Resource: http://amp.pharm.mssm.edu/archs4

Genes (299):
RPS17, SMG5, MLST8, HOXD9, LMNB1, POLR3H, TOMM40, RAC3, WDR77, HCFC1, RPS10, LSM4, HOXA10, GATAD2A, CARM1, RPL29, STUB1, MYBL2, PRRC2A, NAA10, RPS2, PRDM13, HOXC4, CTU1, SPEN,
NME2, KHSRP, AURKB, ALX1, TOMM20, RPL18, EEF2, EIF4E2P2, LARS2, CCDC86, UBE3C, SRRT, CHERP, TRAP1, MZT1, GATC, PES1, AL589743.1, POM121, AK2, SF3B3, EIF3G, HNRNPAB, UBQLN4, ILF3,
PPP5C, NOP14, PARP1, PWP2, CSNK1E, CTPS1, PHB2, GTF3C1, HOXB6, SERBP1, TICRR, NABP2, NCR3LG1, DEPDC1, DHX9, ATAD3B, NUP205, SF3A1, SAPCD2, MIEF1, TRIM65, PRPS1, UPF3AP3, TUFM, DHX30,
HOXD8, FOXF2, PRCC, MRTO4, LOC102724560, PA2G4, IGF2BP1, ENTREP3, HOXA6, ZNF703, HOXB9, DUS1L, CDK16, CDKN2A, HNRNPUL1, ATAD3A, RPL7A, SIGMAR1, UBE2S, SNRPA, RNF40, RPL17P3, UBE2M, COCH, HOXA4,
IRS4, MRPL37, HNRNPL, DLX4, DCLRE1B, MRPS2, KLHL15, RPL36A, BTF3, HASPIN, MTHFD1L, SRCAP, HOXD10, TMEM201, FOXK2, COPS7B, XPO5, MCM4, HOXA11, NONO, PTBP1, RPL36A-HNRNPH2, PRPF8, ZNF777, DHFR,
EIF5A, AMOT, GADD45GIP1, ESPL1, CCT7, SMC1A, LMNB2, MBD3, THOP1, MCM7, SETD1A, NUP188, HS3ST3A1, LINC02693, HMX1, RCC1, URB2, ZNF503, PRPF19, KIF7, AEN, ALX4, PGAM5, SNRPB, ISL2,
RPS2P5, RRP1B, FANCI, TRIM28, CDT1, IPO4, MYBBP1A, RP6-24A23.6, ATF4, SESN2, BIRC5, HOXA9, SENP3, CCT3, RPL23AP42, CHAF1A, EBNA1BP2, RBBP7, XRCC3, RRP1, VARS1, HDAC1, C1QBP, ZNF768, HES4,
SAE1, FZD9, IRAK1, RPSA, AC009336.19, MRPL12, RPL27, SCML1, ALYREF, AHCY, ICMT, EXO1, FKBP4, IRF2BP1, SRSF9, BRD2, HEY1, SHMT2, EMD, TBX1, WDR5, RNF187, DCTPP1, AC090498.1, KPNB1,
TTLL12, YBX1, ZNF282, RNPS1, TFDP1, NCAPD2, RPL12P39, TCOF1, RPL4, CTB-50L17.10, CAD, PRAC2, ZNF598, DDX54, BCOR, SLC25A10, POLE, PAGR1, H2AX, SAMD11, PKN3, RPS7, NKX2-5, U2AF2, MDC1,
RCC2, ANP32A, PIP5K1A, SIX1, DHX37, NDUFB10, ZNF628, HOXC11, NUP153, TLX1, RAVER1, HOXA5, VAX2, NKX2-4, KIF18B, E2F1, RPS8, RANBP1, KMT5A, ZNF629, GLO1, NOC2L, CDC25A, RPS20P31, EIF4G1,
MCAT, GEMIN4, HOXC9, CHAF1B, RP5-836E8.1, PDCD5, CBX2, NUP133, EFTUD2, RBM42, RPS4X, MNX1, PHB1, DDX21, FOXC1, FBXL19, INCENP, DAZAP1, FAM43B, PPP1R8, ZMYND19, YARS1, ENTR1, FMC1-LUC7L2, FOXRED2,
UBA2, RANGAP1, UBA1, EIF4EBP1, NT5C3B, MCM2, LRP3, EMILIN3, INO80E, GRWD1, KDM5C, PDCD2, PPAN, SLC1A5, CLN6, TOMM22, PRELID1, ZNF664, MAZ, MTA1, SSRP1, EEF1G, FOXM1, SRM
